positive regulation of histone methylation
Homo sapiens, miEAA, miRPathDB GO Biological process mature

microRNAs (19):
- hsa-let-7c-5p
- hsa-miR-126-3p
- hsa-miR-148a-3p
- hsa-miR-155-5p
- hsa-miR-181a-5p
- hsa-miR-195-5p
- hsa-miR-196b-5p
- hsa-miR-199a-5p
- hsa-miR-200a-3p
- hsa-miR-200b-3p
- hsa-miR-200c-3p
- hsa-miR-223-3p
- hsa-miR-26a-5p
- hsa-miR-34a-3p
- hsa-miR-34a-5p
- hsa-miR-34c-5p
- hsa-miR-421
- hsa-miR-424-5p
- hsa-miR-449a
